Organism: Homo sapiens
Source: Enrichr library UK Biobank GWAS v1
Set type: genes mapped to variants associated with a trait
Resource: https://www.ukbiobank.ac.uk/tag/gwas/

Genes (430):
HSD17B12, HTR1A, DLK1, ZFHX4, PTPN12, HTT, PTGFR, AK5, SLC35E2B, MST1R, GRP, AP3B1, HS6ST3, MACROD2, ZNF19, SLC30A10, BLK, HACE1, SLIT2, UBTF, TOM1L1, RERGL, OLFM4, NRXN3, OPRM1,
SOX5, STK33, MUCL3, TEF, TAL1, C4orf33, DMD, FBXL17, PARD3B, COBLL1, EPHA3, NPIPB6, ARPP21, STXBP6, NIM1K, AUTS2, FAIM2, TCF7L2, GAK, RTN4, CGGBP1, AGAP1, WBP2, GNAT2, CBLL2,
UBE3D, LSAMP, RRAGD, PSMD9, EFNA5, DOCK11, ASCL4, CACNA1C, PCDH17, NAALAD2, CDH11, CRH, FOXO3, OTOL1, GPRC5B, ID4, LYPLAL1, EBF2, HIVEP3, FTO, ITSN2, SLC2A2, HLA-G, HR, EDA2R,
ASIC2, SRRM2, NUDT12, ATP2B1, SORCS1, DPYD, STX1B, MEF2C, CSMD2, RIT2, BCL11B, EXOC4, HES5, NEGR1, N4BP2L2, MPPED2, LINGO2, TRIM66, YWHAB, FEZF1, ADCY9, ERBB4, ILRUN, FAM13A, ABHD17C,
LINGO1, SGO1, EEF1A2, PPARD, DACH2, CELF1, DOCK3, GADD45G, PHF2, RARB, AXIN1, IRF2BPL, CADPS2, AGBL2, SEL1L, LYZL4, DIAPH3, BMAL1, POU3F3, GINS1, AFF3, SPHKAP, BAG6, AS3MT, SLCO3A1,
TTC34, LTBP3, ADK, DDX20, FHIT, TSNARE1, CRTAC1, ADH1B, MTMR11, CADM1, CEP120, CLN3, SETBP1, PATJ, CALCA, POU6F2, SPRY4, MAFF, MAML3, CHRDL1, TRPS1, MYO19, CCDC171, LDLRAD4, CHFR,
AKAP6, HRH4, WNK1, CCND3, RBM19, IGF2BP1, HOMEZ, PCSK1, PINX1, CXXC5, FANCD2, SYT14, GBE1, IL12RB1, PRKAR2A, TLE3, MMS22L, YEATS2, KCNT2, ANAPC4, ADGRB2, TNRC6A, RELN, BCL2, ZBTB7A,
PDZRN4, BRINP3, ZFHX3, ASXL3, DUSP6, WWP2, RILPL2, FIBCD1, CBLN4, DAXX, NLGN1, AGER, NR1I2, GRM2, GTF3A, SCG3, PBX2, MAN1A1, GTPBP2, TMEM18, ZNF165, CDH20, ANAPC10, JAKMIP3, GRIA1,
PLA2G6, BPTF, LRFN2, PTBP2, SLC16A7, TRIP12, GNA12, H4C6, ESRP1, KANSL1, TRAF3, RMC1, CPNE4, SIK3, KLF16, CRTC1, ECE2, CALCR, CDK11B, ZMIZ2, PDILT, RASA2, DEFB112, TFAP2B, HUWE1,
ZIC3, KRTCAP2, HLA-DQB1, ADGRL3, ATP2A1, RANBP17, ZEB2, SEMA3F, PDE1C, RAPGEF6, ATP13A1, TNKS, UNC79, HLA-A, ACO1, PRSS16, SNX11, CENPC, PPARG, ZNF664, RHOA, TTLL11, ADCY3, ZBTB38, HEY2,
PDE4B, PMFBP1, DDC, CARMIL1, MRGPRD, TRIM27, ZFP64, ZFYVE1, CAMTA1, CPS1, RCC1L, TEX29, RC3H1, ARSJ, PACS1, H2BC5, PLCB4, MACF1, TUBB, ETV5, MLLT10, YTHDF3, ATP6V0A2, MDGA2, IRS1,
ETAA1, FANCL, KDM2B, BTD, CD151, ITGAL, CTBP2, AR, LAT, PAX2, MED13L, GPR26, AKT3, POM121C, LMOD1, KIT, TMEM219, POC5, SCAND3, ZNF184, GCKR, PKHD1, ADPGK, MAP2K1, DNAJC27,
SLC8A1, CCND2, FAM9B, ETS2, SRSF9, IGF1R, ZBTB7B, ANKS1B, ULK4, STAP1, TMEM182, IPO9, CRIM1, JADE2, LUZP1, SMAD3, CA8, PHACTR1, KCNH2, TMOD3, RPTOR, BCL7A, SYT16, SAMD8, ARHGEF26,
NR2F1, SETD5, CCNE1, GPR61, DCAF8L2, METTL4, TRMT61A, ZCCHC7, MEX3A, NECTIN2, RSPO3, XRCC3, PPL, ZC3H4, PRKD1, BEND5, RPP21, STAG1, GIPR, MAP2K5, PEPD, SEC16B, BDNF, DAGLB, PKD1,
SSBP2, PCDH9, EIF5A2, L3MBTL3, GNPDA2, SLC25A37, NFU1, MC4R, RTN4RL1, LMX1B, CADPS, ATP5MF-PTCD1, NSUN3, CCDC85A, DNAJB4, LMO3, RPS6KA5, BNC2, WDR11, HNF4G, PURG, SNX19, CCER1, ERI1, KNTC1,
NTNG1, NPC1, GATB, MAD1L1, KMT5A, ADGRL2, KCNB2, UPK3B, GPR52, ZMYM2, TPTE2, MAPK14, ANKRD31, BRSK2, MED23, SHTN1, AGBL4, KCNK3, RBM26, SLC39A8, GPR137, OTUD7B, ZNF322, MCHR2, TCEA3,
SLC39A11, C12orf42, LCORL, CADM2, UBE2E3, GRM4, MAGI2, PCDH18, PIK3R1, NEDD1, KLF7, SKAP1, TEX10, MAST3, GRID1, EIF3C, HINT1, FLT3, TMEM161B, GP2, KLF14, FAM220A, KRTAP4-16, NFAT5, OR5V1,
TRIB1, JHY, PIK3C3, FPGT-TNNI3K, COX6A1

Set: Left arm fat mass 23124 raw
